barbed-end actin filament capping (GO:0051016)
Danio rerio, FishEnrichr library GO Biological Process 2018

Set type: genes annotated to a Gene Ontology biological process

Genes (10):
- add1 (adducin 1 (alpha))
- capzb (capping actin protein of muscle Z-line subunit beta)
- twf2b (twinfilin actin-binding protein 2b)
- capza1a (capping actin protein of muscle Z-line subunit alpha 1a)
- twf2 (twinfilin actin binding protein 2)
- add3b (adducin 3 (gamma) b)
- twf1b (twinfilin actin-binding protein 1b)
- add2 (adducin 2 (beta))
- add3a (adducin 3 (gamma) a)
- capza1b (capping actin protein of muscle Z-line subunit alpha 1b)
